Organism: Homo sapiens
Source: ChIP-Atlas target genes
Method: ChIP-seq peaks within 1 kb of the transcription start site, averaged over public experiments; at most 1,000 genes are listed

Genes ranked by mean peak score (60):
- WDR74 (WD repeat domain 74)
- SIRT4 (sirtuin 4)
- H2BC5 (H2B clustered histone 5)
- H1-4 (H1.4 linker histone, cluster member)
- POLDIP3 (DNA polymerase delta interacting protein 3)
- H1-2 (H1.2 linker histone, cluster member)
- MTRNR2L8 (MT-RNR2 like 8 (pseudogene))
- MT2A (metallothionein 2A)
- MTRNR2L2 (MT-RNR2 like 2 (pseudogene))
- EIF1 (eukaryotic translation initiation factor 1)
- RGPD2 (RANBP2 like and GRIP domain containing 2)
- RGPD1 (RANBP2 like and GRIP domain containing 1)
- H2AC19 (H2A clustered histone 19)
- H2AC18 (H2A clustered histone 18)
- H4C15 (H4 clustered histone 15)
- H4C14 (H4 clustered histone 14)
- TTI2 (TELO2 interacting protein 2)
- H2BC21 (H2B clustered histone 21)
- H2AC21 (H2A clustered histone 21)
- H2AC20 (H2A clustered histone 20)
- H4C3 (H4 clustered histone 3)
- DRC8 (dynein regulatory complex subunit 8)
- H4C5 (H4 clustered histone 5)
- CCNL1 (cyclin L1)
- PCBP2 (poly(rC) binding protein 2)
- C12orf57 (chromosome 12 open reading frame 57)
- MTRNR2L9 (MT-RNR2 like 9 (pseudogene))
- CXCL2 (C-X-C motif chemokine ligand 2)
- ZBTB37 (zinc finger and BTB domain containing 37)
- H1-3 (H1.3 linker histone, cluster member)
- NPM1 (nucleophosmin 1)
- KLF6 (KLF transcription factor 6)
- SH3BP5L (SH3 binding domain protein 5 like)
- CACYBP (calcyclin binding protein)
- FTH1 (ferritin heavy chain 1)
- MRPS18B (mitochondrial ribosomal protein S18B)
- H2BC18 (H2B clustered histone 18)
- EEF1A1 (eukaryotic translation elongation factor 1 alpha 1)
- H4C2 (H4 clustered histone 2)
- CCDC80 (coiled-coil domain containing 80)
- H4C4 (H4 clustered histone 4)
- RPL41 (ribosomal protein L41)
- KMT2E (lysine methyltransferase 2E (inactive))
- SRSF3 (serine and arginine rich splicing factor 3)
- MT1E (metallothionein 1E)
- DCAF8 (DDB1 and CUL4 associated factor 8)
- SLC7A11 (solute carrier family 7 member 11)
- VCP (valosin containing protein)
- PARP2 (poly(ADP-ribose) polymerase 2)
- NUCKS1 (nuclear casein kinase and cyclin dependent kinase substrate 1)
- ATXN7L3B (ataxin 7 like 3B)
- HNRNPH1 (heterogeneous nuclear ribonucleoprotein H1)
- SRSF5 (serine and arginine rich splicing factor 5)
- GSTO2 (glutathione S-transferase omega 2)
- TOR1AIP1 (torsin 1A interacting protein 1)
- RGL2 (ral guanine nucleotide dissociation stimulator like 2)
- GPAA1 (glycosylphosphatidylinositol anchor attachment 1)
- RPL9 (ribosomal protein L9)
- LIAS (lipoic acid synthetase)
- CHD1 (chromodomain helicase DNA binding protein 1)

Factor: PALB2 (partner and localizer of BRCA2)
